microRNA set: SNRNP40
Species: Homo sapiens
Database: miEAA, NPInter precursor

microRNAs (1):
hsa-mir-30c-1
